McLeod syndrome
Danio rerio, Alliance of Genome Resources disease annotations

A neuroacanthocytosis characterized by absence of red blood cell Kx antigen, weak expression of Kell red blood cell antigens, acanthocytosis, compensated hemolysis, and involuntary movements that has material basis in mutation in XK on chromosome Xp21.1.

Identifier: DOID:0112107
Synonyms: MCLDS; McLeod neuroacanthocytosis syndrome; McLeod phenotype; McLeod syndrome with chronic granulomatous disease; McLeod syndrome with or without chronic granulomatous disease; Neuroacanthocytosis, McLeod Type
Parent terms: is a X-linked monogenic disease; is a neuroacanthocytosis
Evidence codes: IEA electronic annotation

Associated genes (1):
- xk (X-linked Kx blood group antigen, Kell and VPS13A binding protein): implicated via orthology, IEA based on XK (Hsa)
